# glutamyl-tRNA(Gln) amidotransferase complex

Organism: Danio rerio
Source: Gene Ontology annotations
Aspect: cellular component
Evidence codes: IBA biological aspect of ancestor; IEA electronic annotation

A protein complex that possesses glutamyl-tRNA(Gln) amidotransferase activity, and therefore creates Gln-tRNA by amidating Glu-tRNA; usually composed of 3 subunits: A, B, and C. Note that the C subunit may not be required in all organisms.

Genes annotated directly (2):
- qrsl1 (glutaminyl-tRNA amidotransferase subunit QRSL1): part of, IEA; IBA
- gatc (glutamyl-tRNA amidotransferase subunit C): part of, IBA; IEA

Identifier: GO:0030956
Parent terms: is a intracellular protein-containing complex; is a catalytic complex
